Organism: Homo sapiens
Source: Enrichr library Cancer Cell Line Encyclopedia
Set type: genes highly expressed in a cancer cell line relative to other lines
Resource: https://portals.broadinstitute.org/ccle/home

Genes (180):
ABI3BP ACAN ACVRL1 ADAM12 ADAMTS2 ADAMTSL1 ADCY4 ADGRF5 ADGRL4 ALDH1L2 ANGPTL1 ANKRD35 ARSB ASPN ATP10A ATP6V1G3 BGN BMP15 BPESC1 BST1 C11orf87 C3orf80 CACNB4 CALHM5 CCL13
CD248 CD5L CEMIP CERCAM CFAP157 CHODL CLEC3B CMKLR1 CMKLR2 COL14A1 COL15A1 COL5A3 COL6A6 COMP COX7A1 CPLANE2 CPXM2 CTSK CXCL12 DCN DKKL1 DOK5 EBF2 ELN ENG
EPHA5 ERCC6 ESM1 FAP FBLN5 FCRLB FGF14-IT1 FGF7 FMOD FNDC1 FSCB GCNT4 GPR68 GREM2 HAPLN1 HECW2 HSPB2 HSPB6 HSPB7 HTR1F IRAG1 ITGA11 ITGBL1 JCAD KCNK2
KRT33B KRT34 KRTAP1-1 KRTAP1-5 KRTAP2-2 KRTAP4-4 KY LACC1 LIMS2 LINC00955 LINC02873 LOC100132987 LOC100134259 LOC100286922 LOC100505906 LOC100506034 LOC100506195 LOC100506929 LOC100507054 LOC100507165 LOC100507193 LOC100507632 LOC201617 LOC388948 LOC729420
LRP1 LRRC15 LRRC2 LRRC32 LRRN4CL LTBP2 MATN1 MBNL1-AS1 MEDAG MEOX2 MFAP5 MFGE8 MGC34800 MKX MMP19 MRGPRF MSANTD1 MXRA8 NAALADL1 NGF NLRP10 NOBOX NTM OLFM2 OPCML
OR1G1 OR2H2 PADI2 PAMR1 PAPPA2 PDE1C PDGFRB PEAK1 PENK PGBD3 PLAC9 PODN PODNL1 POSTN PRAMEF12 PRELP PSAPL1 PTGIS RBP4 RCN3 RGN RGS7BP RIMS1 SCRG1 SCUBE3
SFRP2 SGCD SGCG SGIP1 SLC14A1 SLIT3 SPINT3 SPMAP2 SPMIP10 STGC3 SULF1 SYNE1 TAFA5 TBX15 TEK TMEM204 TMEM235 TOM1 TRBV25-1 TREML4 TRH TRPC4 TSGA13 VSTM4 WDR38
XG XGY2 XK ZBTB47 ZNF469

Gene list: T173 BONE
